Organism: Sus scrofa
Source: Gene Ontology annotations
Aspect: molecular function
Evidence codes: IEA electronic annotation

Genes annotated directly (1):
- ASIC3 (acid sensing ion channel subunit 3): enables, IEA

Further genes annotated to more specific terms (21):
KCNMB3 TRPM5 TMEM63A ANO10 KCNT2 CATSPER1 CATSPER4 TMEM63B KCNMA1 TMEM63C KCNMB2 KCNN4 KCNN2 KCNN1 CALHM1 TRPM4 CATSPER2 KCNMB4 PKD2L1 KCNN3 KCNMB1

GO term: monoatomic ion-gated channel activity
Enables the transmembrane transfer of a solute by a channel that opens in response to a specific ion stimulus.
Identifier: GO:0022839
Synonyms: monoatomic ion gated channel activity
Parent terms: is a ligand-gated channel activity
Child terms with annotated genes: calcium-activated cation channel activity (20); intracellular sodium-activated potassium channel activity (1); chloride-activated potassium channel activity (1)
